negative regulation of caveolin-mediated endocytosis
Rattus norvegicus, Gene Ontology annotations

Any process that stops, prevents or reduces the frequency, rate or extent of caveolin-mediated endocytosis.

Identifier: GO:2001287
Synonyms: negative regulation of caveolae-dependent endocytosis; negative regulation of caveolae-mediated endocytosis; negative regulation of caveolin-dependent endocytosis
Parent terms: is a negative regulation of endocytosis; is a regulation of caveolin-mediated endocytosis
Regulates: negatively regulates caveolin-mediated endocytosis
Aspect: biological process
Evidence codes: IBA biological aspect of ancestor; IEA electronic annotation; ISO sequence orthology; ISS sequence or structural similarity

Genes annotated directly (2):
- Prom2 (prominin 2): involved in, ISO
- Unc119 (unc-119 lipid binding chaperone): involved in, ISS; IBA; IEA; ISO
